hereditary fructose intolerance syndrome
Drosophila melanogaster, Alliance of Genome Resources disease annotations

A carbohydrate metabolic disorder characterized by recurrent vomiting, abdominal pain, and hypoglycemia that may be fatal after introduction of fructose or sucrose to the diet that has material basis in homozygous or compound heterozygous mutation in the aldolase B gene (ALDOB) on chromosome 9q31.

Identifier: DOID:9869
Synonyms: ALDOB deficiencies; ALDOB Deficiency; ALDOB-RELATED CONDITION; aldolase B deficiencies; Aldolase B Deficiency; fructosaemia
Parent terms: is a syndrome; is a Fructose Metabolism, Inborn Errors
Evidence codes: IEA electronic annotation

Associated genes (2):
- Ald1 (Aldolase 1): implicated via orthology, IEA based on ALDOB (Hsa)
- Ald2 (Aldolase 2): implicated via orthology, IEA based on ALDOB (Hsa)
